microRNA set: mir-326
Organism: Homo sapiens
Source: miEAA, miRBase Family precursor

microRNAs (1):
- hsa-mir-326
